Transcription factor: Nr2e3 (nuclear receptor subfamily 2, group E, member 3)
Species: Mus musculus
Database: DoRothEA, low-confidence levels D and E
Confidence scale: A (highest, curated) to E (lowest, predicted from motifs or co-expression)

Confidence E, positive mode of regulation (838):
1700010I14Rik, 1700037C18Rik, 4833420G17Rik, 4930590J08Rik, 4933424G06Rik, 6030458C11Rik, Abca2, Acad8, Acin1, Acoxl, Adam7, Adamts1, Adamts9, Adarb2, Add3, Adgrb2, Adipor1, Adora2a, Adprh, Adss, Adtrp, Agmo, Ago1, Agr3, Ajuba,
Akain1, Akap8l, Alas2, Aldh1a1, Aldh1a7, Aldh3b2, Aldh3b3, Aldoc, Alpl, Amer2, Anapc5, Angptl3, Angptl4, Angptl7, Ankfy1, Ankrd29, Anks1, Anks1b, Ap4e1, Ap4s1, Apba2, Apba3, Apbb1, Apex1, Apom,
Aqp4, Arhgap11a, Arhgap17, Arhgap19, Arhgap4, Arhgap44, Arhgap45, Arhgap6, Arhgef10, Arhgef16, Armh1, Aspa, Atg5, Atn1, Atp13a1, Atp13a2, Atrnl1, AY761185, Baz2b, Bbox1, BC061212, BC080695, Bcat2, Bcl2l1, Bcl2l13,
Bcl2l2, Bclaf3, Bco1, Bhlha9, Bin3, Bloc1s1, Bnc2, Bptf, Brd1, Bsdc1, Btk, C130073F10Rik, C1qa, C1qtnf7, C87414, C87499, C87977, Cacnb1, Cacnb2, Cacnb3, Calhm6, Calm1, Caprin2, Casp8, Cav1,
Cavin3, Ccdc159, Ccdc179, Ccdc32, Ccdc34, Ccdc77, Ccdc82, Ccdc85a, Ccdc89, Ccr5, Cct5, Cct6a, Cd28, Cd52, Cd59a, Cd59b, Cd69, Cd84, Cdc42, Cdh20, Cdk13, Cdk2ap1, Cecr2, Cenps, Cenpv,
Cep192, Cep70, Cep76, Cfap107, Cfap61, Cfap65, Cflar, Cftr, Chchd10, Chodl, Chrm5, Cldn19, Clip4, Clrn2, Clvs2, Cmtm7, Cnot10, Cnr2, Cntln, Cntrl, Cntrob, Col4a4, Cop1, Cox10, Cpeb2,
Cradd, Crybg1, Crym, Cryz, Csad, Cse1l, Csmd3, Ctbp1, Ctla4, Cul2, Cyfip1, Cyp3a11, Cyp3a13, Cyp3a16, Cyp3a25, Cyp3a41a, Cyp3a41b, Cyp3a44, Cyp3a57, Cyp3a59, Cyp4f39, Cys1, D17H6S53E, Dab2, Dcaf1,
Dcaf15, Dctn6, Ddx11, Ddx19a, Ddx19b, Ddx39b, Decr1, Defa17, Defa2, Defa20, Defa21, Defa22, Defa23, Defa24, Defa25, Defa26, Defa27, Defa28, Defa29, Defa3, Defa30, Defa31, Defa32, Defa33, Defa34,
Defa35, Defa36, Defa37, Defa38, Defa39, Defa40, Defa41, Defa42, Defa43, Defa5, Dennd5a, Depdc5, Dhrs1, Dip2c, Dlc1, Dlgap2, Dmd, Dnaaf11, Dnaaf5, Dnaaf9, Dnajc6, Dnase1, Dnhd1, Dnmbp, Dph3,
Dpp8, Dppa4, Dvl1, E2f8, Echdc1, Efs, Egfl6, Eif3c, Eif3m, Eif5, Elf2, Elof1, Elp3, Emb, Eomes, Epb41, Ercc1, Ergic1, Ero1b, Esr1, Etfdh, Etfrf1, Evi5l, Fabp2, Fabp6,
Fam131c, Fam135a, Fam13a, Fam149b, Fam177a, Fam177a2, Fam217a, Fam234b, Fam243, Fam98a, Fastkd2, Fat3, Fbxl17, Fbxo2, Fcamr, Fcgr4, Fcho1, Fdft1, Ferd3l, Fgfr1, Fgl1, Fh1, Fkbp8, Flt1, Fmc1,
Focad, Foxa2, Foxo3, Frem1, Frem2, Frmd4a, Frmd4b, Fshb, Fsip2, Fxyd2, Fxyd6, Gabrb3, Gad1, Gal3st1, Galnt5, Gas7, Gdf3, Ggt6, Ghitm, Glis3, Glp2r, Gnptg, Gpr33, Gpr37l1, Greb1l,
Grhl3, Grip2, Gss, Gtf3c1, Gtpbp2, Gtsf1, Gucd1, Gucy1b1, H6pd, Hacd2, Hacd4, Hdac1, Hdac9, Hectd1, Heph, Hfe, Hic2, Hif1a, Hnrnpc, Hnrnpm, Hormad1, Hoxa4, Hoxa7, Hoxb2, Hpcal1,
Hrh4, Hspa4l, Htatip2, Iapp, Icam1, Id3, Ier5l, Iffo1, Ift140, Ift38, Il11ra1, Il11ra2, Il17re, Il20ra, Inca1, Ino80b, Insc, Insr, Ipp, Iqub, Irf4, Isca2, Itfg2, Itga2b, Itpr2,
Jakmip3, Jcad, Jdp2, Kcna1, Kcna3, Kcna4, Kcnip4, Kcnj12, Kcnmb3, Kctd1, Kdm4c, Kdm6a, Kif13a, Kif13b, Kif22, Kif26b, Kif6, Kiz, Klb, Klhl3, Krt5, Krt80, Krtap4-16, Krtap5-2, Kynu,
Laptm5, Larp1b, Ldb2, Ldlrap1, Lfng, Lgi3, Lmbr1, Lonrf3, Lpcat1, Lrp12, Lrrc47, Lrrn3, Lrrn4, Ly6g5b, Ly6g6d, Lypd5, Lypd8, Lypla2, Mageb4, Malrd1, Map1s, Map3k1, Map3k2, Map3k6, Marf1,
Mccc1, Mdh1b, Med11, Med23, Med28, Mettl9, Mfap3l, Mia2, Mical3, Mid1, Mis18a, Mitf, Mob3a, Mobp, Mog, Morc1, Mospd1, Mpdu1, Mpdz, Mpg, Mrap, Mras, Mrfap1, Mroh1, Mrpl34,
Mrpl46, Mrps28, Mrps35, Mrtfb, Ms4a6b, Ms4a6c, Ms4a6d, Mtcl1, Mtfp1, Mthfr, Mtmr6, Mtmr9, Mturn, Mtus1, Mybpc2, Myh6, Myh7, Myh8, Mylk4, Myo15a, Myo18a, Myo1c, Myo3a, Myof, Myt1l,
Nadk, Nae1, Nagk, Napb, Nbas, Ncbp3, Ncor1, Nde1, Ndst3, Ndufs7, Nedd9, Nek10, Nek8, Nelfa, Nelfe, Neu1, Ngly1, Ninj2, Nipa1, Nipal3, Nit2, Nlrp6, Nostrin, Npc1, Npvf,
Nrg1, Nsd1, Nt5c2, Ntan1, Nubp1, Nudt19, Nuf2, Nup155, Nup62cl, Nup98, Nwd1, Nyap1, Nynrin, Ogg1, Oit3, Omd, Oog1, Oog2, Oog3, Oog4, Or10a3, Or10a3b, Or10a3m, Or10a3n, Or10a48,
Or10a49, Or11g1, Or12d17, Or1f19, Or2ag1, Or2ag12, Or2ag13, Or2ag15, Or2ag16, Or2ag17, Or2ag18, Or2ag19, Or2ag1b, Or2ag2, Or2ag20, Or2ag2b, Or2j3, Or4d1, Or4f17, Or4f4-ps1, Or4f4b, Or4x5, Or51a7, Or51m1, Or51s1,
Or56b1, Or56b1b, Or5au1, Or6s1, Osbpl5, Osgep, Otud1, Pabpn1, Pacs1, Pafah1b1, Pak5, Pank4, Parva, Patj, Pax6, Paxip1, Pcdh11x, Pcdha2, Pcdhgb7, Pclo, Pcm1, Pcp4, Pdc, Pde4c, Pdgfa,
Pdgfra, Pdgfrb, Peli3, Pfas, Phactr1, Phactr4, Phc2, Phex, Phf12, Phka2, Pigl, Pigq, Pik3r5, Pink1, Pip4p1, Pipox, Piwil1, Pkp4, Pla2g5, Plaa, Plcl2, Plcz1, Plekha5, Plekha7, Plekhg1,
Plekhg6, Plp1, Plppr1, Poln, Pou6f2, Pparg, Ppef1, Ppfia2, Ppfibp1, Ppp1r11, Ppp2r2a, Ppp2r2c, Pptc7, Pram1, Pramel1, Pramel11, Pramel12, Pramel13, Pramel14, Pramel15, Pramel16, Pramel17, Pramel39-ps, Pramel4, Pramel48,
Pramel5, Pramel52-ps, Pramel55, Pramel6, Pramel7, Prdm5, Prdx2, Prkar2b, Prl, Prn, Prnd, Prom1, Proser2, Prpf4b, Prr14, Prrc2b, Psd3, Psmb3, Psmc1, Ptgdr2, Ptk2b, Ptpn3, Ptprf, Ptprz1, Pum1,
Rab36, Rabgap1l, Rad51ap1, Ranbp1, Rbbp7, Rbm18, Rbm26, Rbm41, Rbm44, Rbmy, Rcan2, Rdh14, Reep4, Rerg, Ret, Rgs3, Rgs5, Rgs6, Rhbdf1, Rho, Rhob, Rims2, Rin2, Rlig1, Rnasel,
Rnf128, Rnf13, Rnf138, Rnf138rt1, Rnf144a, Rnf182, Rnh1, Rpl19, Rplp2, Rpp21, Rps6ka1, Rps6ka3, Rrp8, S100a11, S100g, Sacs, Samd11, Saraf, Scara5, Scn2b, Scoc, Scyl3, Sec13, Sec14l1, Semg1,
Serinc2, Serpinb6a, Serpinb6b, Serpinb6c, Serpinb6d, Serpinb6e, Setd5, Sez6l, Sgms2, Sh3bgrl3, Sh3rf2, Shoc2, Siglec1, Sinhcaf, Sirpa, Sirpb1a, Sirpb1b, Sirpb1c, Slc15a5, Slc1a7, Slc25a13, Slc27a1, Slc35b2, Slc35b3, Slc40a1,
Slc5a12, Slc7a1, Slc7a8, Smchd1, Smg6, Smim10l1, Smim13, Smim15, Smtn, Snapc2, Snx17, Sorbs2, Spon1, Spp2, Srgap1, Srgap2, Srrd, Sstr4, Ssu2, Stmn1, Stpg1, Stx18, Sult2b1, Sult5a1, Sun5,
Svs3a, Svs3b, Synj1, Synj2, Synpo2, Synrg, Syt16, Sytl2, Tacc1, Tanc2, Tas2r120, Tas2r136, Tbc1d14, Tbc1d16, Tbc1d5, Tbx1, Tektl1, Tex26, Tgm6, Thoc5, Timp4, Tinag, Tjp1, Tjp3, Tmed10,
Tmem106a, Tmem126a, Tmem129, Tmem131l, Tmem200a, Tmem200c, Tmem201, Tmem218, Tmem219, Tmem52b, Tmem53, Tmem97, Tmigd1, Tmtc1, Tmtc4, Tnfrsf17, Tnrc18, Tnrc6a, Tns1, Top2b, Tox4, Tprkb, Tpte, Traf7, Trappc14,
Trim38, Trim66, Tro, Trp53i13, Trpv3, Ttc21a, Ttn, Tuba1b, Txnrd2, Ubr3, Uimc1, Uqcc6, Ush1c, Usp12, Usp31, Usp47, Usp54, Utp6, Uts2b, Vapa, Vcf2, Vcp, Vegfd, Vps72, Vwa3a,
Vwa3b, Wdfy3, Wdr35, Wdr37, Wiz, Wnt5b, Wrap53, Xpc, Xrra1, Yipf4, Ywhah, Zbtb38, Zbtb46, Zcwpw1, Zdhhc18, Zfp112, Zfp189, Zfp219, Zfp280b, Zfp3, Zfp37, Zfp513, Zfp560, Zfp574, Zfp764,
Zfp764l1, Zfp768, Zfp78, Zfp800, Zfy1, Zfy2, Zic5, Zkscan3, Zkscan4, Zkscan8, Znrf3, Zp2, Zswim2
